Organism: Homo sapiens
Source: Harmonizome dataset HMDB Metabolites of Enzymes
Set type: metabolite
Association: protein-metabolite associations by manual literature curation
Measurement: association by literature curation

Genes (34):
CETP, PNPLA3, PLB1, PNLIP, APOB, LIPA, MOGAT1, MOGAT3, MTTP, CES1, LIPC, CPT1B, DGAT2, CPT2, APOA1, CD36, APOA5, LIPG, MGLL, LIPF, APOE, PNLIPRP1, CEL, APOA4, APOC3,
PNPLA4, MOGAT2, P4HB, CPT1A, PNLIPRP2, SLC27A1, LIPE, LPL, DGAT1

Set: TG(14:0/18:3(6Z,9Z,12Z)/20:3n6)
Link: http://www.hmdb.ca/metabolites/HMDB42559
